Organism: Rattus norvegicus
Source: miRDB v6.0
Method: targets predicted by MirTarget, scored from 50 to 100; a score above 80 is most likely real

Predicted targets, score 80 to 90 (22):
- Tcf4 (transcription factor 4)
- Cnksr2 (connector enhancer of kinase suppressor of Ras 2)
- Vash2 (vasohibin 2)
- Zfand5 (zinc finger AN1-type containing 5)
- Cops8 (COP9 signalosome subunit 8)
- Cdx4 (caudal type homeo box 4)
- Wnt5b (Wnt family member 5B)
- Pja2 (praja ring finger ubiquitin ligase 2)
- Adprh (ADP-ribosylarginine hydrolase)
- Slit3 (slit guidance ligand 3)
- Rimoc1 (RAB7A interacting MON1-CCZ1 complex subunit 1)
- Calhm5 (calcium homeostasis modulator family member 5)
- Peli1 (pellino E3 ubiquitin protein ligase 1)
- Itsn1 (intersectin 1)
- Sertm1 (serine-rich and transmembrane domain containing 1)
- Cenpn (centromere protein N)
- Rabggtb (Rab geranylgeranyltransferase subunit beta)
- Gria4 (glutamate ionotropic receptor AMPA type subunit 4)
- Adgrl3 (adhesion G protein-coupled receptor L3)
- Nfat5 (nuclear factor of activated T-cells 5)
- Hnrnpd (heterogeneous nuclear ribonucleoprotein D)
- Med28 (mediator complex subunit 28)

Predicted targets, score 90 to 100 (12):
- Eif4e (eukaryotic translation initiation factor 4E)
- Gabra5 (gamma-aminobutyric acid type A receptor subunit alpha 5)
- Ly6al (lymphocyte antigen 6 complex, locus A-like)
- Ly6i (lymphocyte antigen 6 complex, locus I)
- Marchf8 (membrane associated ring-CH-type finger 8)
- Nomo1 (nodal modulator 1)
- Ppp1r13b (protein phosphatase 1, regulatory subunit 13B)
- Ppp4r2 (protein phosphatase 4, regulatory subunit 2)
- Sele (selectin E)
- Sptlc3 (serine palmitoyltransferase, long chain base subunit 3)
- Ube2e3 (ubiquitin-conjugating enzyme E2E 3)
- Zfp689 (zinc finger protein 689)

Transcript models since retired from RefSeq, score 80 or more (1):
NM_198755

microRNA: rno-miR-880-5p
